Myofibroblasts
Homo sapiens, PanglaoDB

Organ: Smooth muscle
Germ layer: Mesoderm

Canonical markers (4):
- CALD1 (caldesmon 1)
- TAGLN (transgelin)
- MYL9 (myosin light chain 9)
- ACTA2 (actin alpha 2, smooth muscle)

Other markers (5):
GFAP, DES, TNS1, PALLD, CDH11
